Organism: Homo sapiens
Source: Harmonizome dataset GO Biological Process Annotations 2025
Set type: biological process
Association: gene-biological process associations from curated gene annotations
Measurement: association by literature curation

Genes (10):
SLC20A1 SLC20A2 SLC25A10 SLC25A3 SLC37A1 SLC37A2 SLC37A3 SLC37A4 VDR XPR1

Gene set: phosphate ion transmembrane transport
The directed movement of phosphate across a membrane by means of some agent such as a transporter or pore. (Gene Ontology, GO_0035435)
Link: http://amigo.geneontology.org/amigo/term/GO:0035435
